Transcription factor: MYSM1 (Myb like, SWIRM and MPN domains 1)
Species: Homo sapiens
Database: ChEA3 tissue library, colon
Content: genes co-expressed with the factor in samples of this tissue

Co-expressed genes (300):
NKTR, USP34, MON2, ZFC3H1, DMTF1, VPS13A, UBN2, SMG1, BPTF, CCDC14, ANKRD17, REV1, ARID2, NR2C2, PHF3, UBR5, RBM26, NFAT5, PNISR, HELZ, BTAF1, MBTD1, NHLRC2, SMG1P3, BRAF,
SREK1, WDR11, USP24, RALGAPA1, TMEM161B, CHD2, SCAF8, BRWD1, ASH1L, SENP6, JMJD1C, ALMS1, PTAR1, FNBP4, NSD3, ZNF207, PRP4K, PAXBP1, BLTP1, NIPBL, SMC5, SCAF11, YTHDC2, AHI1, BDP1,
LRBA, DICER1, VWA8, CEP290, KANSL1, TRIM33, ZNF292, DMXL2, ZNF407, LARP1B, MKLN1, RBM25, DMXL1, BIRC6, UBR4, NF1, CEP95, SMG1P1, RUFY3, ZNF644, PHF20L1, SETD2, DST, INO80D, PCF11,
BRWD3, BRD10, KMT2A, ATXN7, CHD1, SETX, TUT4, CENPC, ANKRD36C, SYNE2, CHD9, CSPP1, ARFGEF1, ZFYVE16, LATS1, AC069063.2, PAWR, ZKSCAN8, MDN1, GEN1, N4BP2L2, SON, TBL1XR1, CCDC66, MGA,
RC3H1, AC092881.1, SPG11, SETD5, ANKRD36, MED13, BOD1L1, ZC3H11A, SPICE1, ZNF33A, ANKHD1, CLDN20, DGKH, LCORL, LRRC37A4P, PUM2, RP11-274B21.1, CPSF6, VPS13B, NUFIP2, MARCHF7, PIKFYVE, NECTIN3, CNOT2, INVS,
ATAD2B, RP11-631M6.3, SMC6, ZBED6, CEP295, PHIP, VPS13C, DOCK1, MYCBP2, AP000769.1, PRRC2C, SMCHD1, SMG1P5, VPS8, KDM5A, PBRM1, PRR14L, MYO9A, GPR22, INSYN2A, PSD3, ZZZ3, WDR27, ATR, ATRX,
ZNF782, NPEPPS, LRRTM2, ZDHHC21, TNRC6A, TAS2R18P, ZNF780B, SUPT20H, WDFY3, RAPGEF6, SOS1, BAZ2B, KMT2C, CPLANE1, TAS2R31, ARID1B, TAS2R30, MAGI1, TAS2R43, SLK, UHRF2, AC159540.14, ANKRD36B, RP11-767L7.1, CRYZP1,
ATM, DNAJC13, MED13L, HNRNPH1, PIGFP2, LARP4B, ZNF326, TP53BP1, TAS2R20, SRSF10, ZNF460, RP11-162G10.1, KRR1P1, HECTD4, THOC2, ATF7IP, OGA, RICTOR, RAD50, N4BP2, MLLT10, NBPF10, FOXJ3, AP000866.1, RBM41,
SNX13, FRYL, VPS13D, ZMYM2, TAS2R3, FAT1, SECISBP2, TNKS, RABGAP1L, RP11-420K10.1, RNF169, AC002543.2, CDC42BPA, SHTN1, NBPF9, DDX17, TIA1, AP004290.1, NCOA2, WASH5P, AKAP9, AKAP11, RP11-1264N5.1, CHD7, KIAA0753,
DIAPH2, CNOT1, TAS2R50, SHPRH, RCOR3, OMG, ERBIN, ZNF721, RIF1, QSER1, CFAP44, LCOR, SLC25A36, ARAP2, MTND4P32, UBE3A, PCM1, RP11-673D15.8, MAP3K2, OTUD3, ERCC6L2, KNTC1, KDM4C, RP11-568G11.4, RP11-5N19.3,
TAS2R46, RFX7, ZNF776, MRTFB, RP11-225N10.3, ITPRID2, RP11-18B3.2, U2SURP, AC007000.10, RBM39, WDR33, TRIM66, TAS2R63P, RBM12B, AC026348.1, TRIP12, VTI1A, PPP1R9A, TASOR2, HSPD1P11, RALGAPB, G2E3, AGFG1, TRIO, TAS2R14,
AC003989.4, ZNF587B, CREBZF, CDC73, USP45, ZRANB2, ZBTB37, PANK3, ZNF84, ATXN2, HEATR5B, DOCK5, RP11-320P11.1, RASA1, MRE11, STRN, RAB3GAP2, CEP192, NCOR1, DNAH14, COL4A4, MBNL1, ZGRF1, TMEM14EP, PIK3C2A
